# ZNF341 (zinc finger protein 341)

Organism: Homo sapiens
Source: ChEA3 tissue library, hematopoietic
Content: genes co-expressed with the factor in samples of this tissue

Co-expressed genes (300):
POLN CTD-2521M24.4 C10orf67 TMEM105 FLACC1 RP11-736G13.2 LINC03052 RP11-432M8.6 SLC25A15P2 STH RP11-293B7.1 CPA4 SLC22A31 FCSK RP11-1037D22.1 PRAMEF30P DNM1P46 PSPN DNAAF1 ELOCP23 RP11-432M8.1 FIGLA OR5AC2 CTC-499B15.1 RP11-119H12.5
ALKAL1 KRT18P46 KYNUP2 RP1-217P22.2 TAS2R1 RP11-10I6.2 SPOCD1 PATJ MORN1 STMN1P2 PDE4C ELL2P3 WNT8A RP11-456A14.1 CXCL1P1 UBTFL3 CLDN25 EIF5P2 RP4-724P12.2 PTGES3P5 ST6GALNAC2P1 MARK2P4 RP11-118H4.3 RP11-79M21.3 RXFP3
RP11-44N17.2 OR5AL1 AF238378.7 SPEM2 RP11-667M19.5 DZANK1 RP11-223J15.2 MTCO2P5 OBSCN-AS1 OR2AL1P RP11-561N12.8 EFCAB10 HSPE1P1 OR4A18P RP11-810H18.1 IL40 RP11-25D10.2 PIGPP4 SRCIN1 RP4-666O22.3 RP11-428I12.1 AC016712.1 CENPUP1 UQCC5 ZNF480
ACOT12 TRUB2 RSPH1 SGSM1 PGAM1P13 OR51A4 OR4K6P RP11-616K6.1 CROCCP3 RP11-429A20.2 RP11-307A17.2 LCE2B RP11-397K18.1 LYZL4 PGBP TRIM63 RP11-787P24.4 RP11-7F17.1 LIPF DNAH2 MAP1LC3B2 AC009274.6 FAM90A27P AC060834.2 SLC36A2
AC008914.1 KRTAP2-2 VN1R4 LRRC74B RP11-174C7.1 GJC1 ADAM7 CCDC24 DMRT2 MICA RP11-104H15.12 RP11-96F8.1 RP11-68D16.2 DRAXIN GSDMB RP11-101E19.7 EPPIN TRPM6 THAP12P4 LYPD5 FTLP3 SLC13A5 DIP2C-AS1 AC008132.14 CDH15
ZNF414 CH17-60O17.11 IGHVII-44-2D CTCFL CTB-50E14.5 FAM177A1 BSNDP4 C6orf141 ZNF556 WIZP1 CFL1P8 RP11-548K12.3 ASIC5 LLNLF-18A12.1 COQ6 ZNF592 NOP56P2 AGTR2 TMEM213 ART3 GAPDHP15 RP11-139G7.1 RP11-28B23.1 PECR TXNDC12
DBX1 CIMIP5 SYT5 HES2 VN1R78P PDLIM2 RP11-624L12.1 AP002962.1 KRTAP13-4 GGT6 FADS6 HMGB3P27 RP1-274L7.4 OLA1P1 RP11-293F5.8 CLN6 SSTR2 INSYN1 NXPH1 RP11-339F13.2 CHDH RP11-195C7.2 CATSPER2 RP11-440D17.2 HPRT1P3
CHN2 CALHM4 ZKSCAN7 KRTAP7-1 ADGRF1 OR52Y1P RP11-555K12.2 CATIP MVB12A ARHGAP29 PHLDB3 MAP2K5 RP5-1063M23.3 CSF2RA YAP1P1 RP11-498M14.2 ZNF773 ANKRD30BP2 RP11-1348G14.6 ZSCAN31 SAGE4P HSD3BP1 MOGAT3 SLC47A1 RPL32P33
PPEF1 LINC02210 GDPGP1 CFAP54 TTL OR10AG1 DUOX1 ICE2P2 C4BPB MYF6 PNLIPRP1 TTC16 TMC2 ETF1P2 BIRC8 RP11-382D8.5 RP11-676F20.2 DYNAP CA10 CATSPER2P1 PCDHB1 MYH13 SULT1C3 AC093826.1 KLF2P4
AC090505.5 ZNF425 ADAM29 CTRC XDH F2RL3 RP11-401N16.2 OR8U3 SENP2 WFDC8 LCTL FGF22 RP5-961K14.2 ACSM2A ZNF567 PCDHGA6 PARP1P1 ZNF674 TSPAN10 AACSP1 DOCK8-AS1 GALNT16 FLJ42102 ATOH7 MTCO1P14
RPS20P22 PROM2 GVQW1 SLC29A4 PEX7 GALR1 CA5A AGBL4 ASIC4 CCDC122 CYP2C18 TIPE3 SCRG1 OTUD7B RP1-188K17.2 NPFFR1 TAS2R63P STRC RP4-657M3.2 AC013470.8 SNRPFP3 SYNPO2L USF1 POU2F3 KCNE4
RSPH10B TEX38 ZFP14 PYGM TVP23C SRD5A1 ETNPPL DEPDC1B DLK2 AC092170.1 PTGES TCF23 LDLRAD1 MYH7B AC110926.4 CYLC1 ZBTB8B VWC2 ANKS4B SPATA6L LGSN SAMD5 ST8SIA1 ADAM2 RSPH10B2
